microRNA set: Nasopharyngeal Neoplasms
Species: Homo sapiens
Database: miEAA, MNDR precursor

microRNAs (468):
hsa-mir-99a, hsa-mir-135a-1, hsa-mir-34b, hsa-mir-151b, hsa-mir-221, hsa-mir-324, hsa-mir-181a-1, hsa-mir-513b, hsa-mir-24-2, hsa-mir-1915, hsa-mir-519d, hsa-mir-362, hsa-mir-552, hsa-mir-455, hsa-mir-514a-1, hsa-mir-378g, hsa-mir-191, hsa-mir-320b-1, hsa-mir-422a, hsa-mir-24-1, hsa-mir-520c, hsa-mir-519e, hsa-mir-10b, hsa-mir-383, hsa-mir-340,
hsa-mir-152, hsa-mir-216b, hsa-mir-195, hsa-mir-371a, hsa-mir-128-2, hsa-mir-509-2, hsa-mir-411, hsa-mir-363, hsa-mir-640, hsa-mir-708, hsa-let-7g, hsa-mir-600, hsa-mir-520f, hsa-mir-642a, hsa-mir-124-2, hsa-mir-145, hsa-mir-494, hsa-mir-941-3, hsa-mir-302c, hsa-mir-16-2, hsa-mir-27b, hsa-mir-125a, hsa-mir-19b-1, hsa-mir-544b, hsa-mir-550a-1,
hsa-mir-150, hsa-mir-1302-4, hsa-mir-3130-1, hsa-mir-520e, hsa-mir-766, hsa-mir-199a-1, hsa-mir-202, hsa-mir-124-3, hsa-mir-517c, hsa-mir-1285-2, hsa-mir-451b, hsa-mir-526a-2, hsa-mir-451a, hsa-mir-493, hsa-mir-369, hsa-mir-208a, hsa-mir-106a, hsa-mir-100, hsa-mir-210, hsa-mir-520h, hsa-mir-329-2, hsa-mir-661, hsa-mir-32, hsa-let-7f-2, hsa-mir-208b,
hsa-mir-217, hsa-mir-143, hsa-mir-516b-2, hsa-mir-103a-2, hsa-mir-9-2, hsa-mir-520d, hsa-mir-504, hsa-mir-320a, hsa-mir-199a-2, hsa-mir-127, hsa-mir-548b, hsa-mir-519a-1, hsa-mir-523, hsa-mir-485, hsa-mir-302d, hsa-mir-376c, hsa-mir-373, hsa-mir-769, hsa-mir-654, hsa-mir-1-1, hsa-mir-548d-2, hsa-mir-144, hsa-mir-506, hsa-mir-376a-1, hsa-mir-450a-2,
hsa-mir-758, hsa-mir-147b, hsa-mir-382, hsa-let-7b, hsa-mir-516a-2, hsa-mir-1273c, hsa-mir-328, hsa-mir-1302-7, hsa-mir-30c-1, hsa-mir-128-1, hsa-let-7a-2, hsa-mir-664a, hsa-mir-194-2, hsa-mir-548a-2, hsa-mir-378d-1, hsa-mir-10a, hsa-mir-1233-2, hsa-mir-1285-1, hsa-mir-873, hsa-mir-4306, hsa-mir-330, hsa-mir-519a-2, hsa-mir-378b, hsa-mir-193b, hsa-mir-526a-1,
hsa-mir-599, hsa-mir-34a, hsa-mir-602, hsa-mir-548c, hsa-mir-500b, hsa-mir-15a, hsa-mir-942, hsa-mir-105-1, hsa-mir-524, hsa-mir-520a, hsa-mir-374b, hsa-mir-9-1, hsa-mir-103b-1, hsa-mir-95, hsa-mir-129-1, hsa-mir-1260a, hsa-mir-567, hsa-mir-605, hsa-mir-367, hsa-mir-711, hsa-mir-512-1, hsa-mir-148a, hsa-mir-96, hsa-mir-635, hsa-mir-18a,
hsa-mir-222, hsa-mir-320c-1, hsa-mir-614, hsa-mir-155, hsa-mir-381, hsa-mir-1302-5, hsa-mir-874, hsa-mir-4257, hsa-mir-361, hsa-mir-370, hsa-mir-1224, hsa-mir-345, hsa-mir-499b, hsa-mir-181b-2, hsa-mir-3179-2, hsa-mir-497, hsa-mir-320d-2, hsa-let-7e, hsa-mir-101-1, hsa-mir-335, hsa-mir-34c, hsa-mir-584, hsa-mir-154, hsa-mir-92a-2, hsa-mir-431,
hsa-mir-628, hsa-mir-561, hsa-mir-329-1, hsa-mir-378c, hsa-mir-136, hsa-mir-590, hsa-mir-452, hsa-mir-106b, hsa-mir-521-2, hsa-mir-516a-1, hsa-mir-767, hsa-mir-3151, hsa-mir-1296, hsa-mir-499a, hsa-mir-375, hsa-mir-133a-1, hsa-mir-138-1, hsa-mir-487b, hsa-mir-490, hsa-mir-624, hsa-mir-1249, hsa-mir-196b, hsa-mir-320c-2, hsa-mir-299, hsa-mir-192,
hsa-mir-26a-2, hsa-mir-182, hsa-mir-449b, hsa-let-7i, hsa-mir-224, hsa-mir-122, hsa-mir-509-3, hsa-mir-1471, hsa-mir-181c, hsa-mir-135a-2, hsa-mir-16-1, hsa-mir-1247, hsa-mir-550b-1, hsa-mir-151a, hsa-mir-33a, hsa-mir-99b, hsa-mir-3130-2, hsa-mir-1234, hsa-mir-518f, hsa-mir-410, hsa-mir-20b, hsa-mir-3148, hsa-mir-486-1, hsa-mir-30b, hsa-mir-23a,
hsa-mir-522, hsa-mir-33b, hsa-mir-186, hsa-mir-15b, hsa-mir-641, hsa-mir-103a-1, hsa-mir-1302-3, hsa-mir-153-1, hsa-mir-301b, hsa-mir-662, hsa-mir-365b, hsa-mir-1207, hsa-mir-1302-8, hsa-mir-205, hsa-mir-520b, hsa-let-7a-3, hsa-mir-514a-2, hsa-mir-509-1, hsa-mir-338, hsa-mir-194-1, hsa-mir-19a, hsa-mir-138-2, hsa-mir-1236, hsa-mir-503, hsa-mir-1180,
hsa-mir-1-2, hsa-mir-300, hsa-let-7c, hsa-mir-141, hsa-mir-550a-3, hsa-mir-1301, hsa-mir-378e, hsa-mir-611, hsa-mir-1233-1, hsa-mir-423, hsa-mir-505, hsa-mir-1229, hsa-mir-212, hsa-mir-23b, hsa-mir-3940, hsa-mir-200a, hsa-mir-454, hsa-mir-149, hsa-mir-92a-1, hsa-mir-130b, hsa-mir-22, hsa-let-7d, hsa-mir-19b-2, hsa-mir-93, hsa-mir-125b-2,
hsa-mir-629, hsa-mir-181b-1, hsa-mir-30a, hsa-mir-197, hsa-mir-101-2, hsa-mir-518a-1, hsa-mir-378h, hsa-mir-31, hsa-mir-133a-2, hsa-mir-374a, hsa-mir-3163, hsa-mir-103b-2, hsa-mir-513a-1, hsa-mir-516b-1, hsa-mir-204, hsa-mir-378d-2, hsa-mir-342, hsa-mir-140, hsa-mir-495, hsa-mir-27a, hsa-mir-514a-3, hsa-mir-301a, hsa-mir-187, hsa-mir-28, hsa-mir-296,
hsa-mir-302b, hsa-mir-487a, hsa-mir-616, hsa-mir-129-2, hsa-mir-188, hsa-mir-615, hsa-mir-302f, hsa-mir-25, hsa-mir-211, hsa-mir-30c-2, hsa-mir-214, hsa-mir-9-3, hsa-mir-7-2, hsa-mir-519b, hsa-mir-379, hsa-mir-521-1, hsa-mir-134, hsa-mir-744, hsa-mir-518c, hsa-mir-544a, hsa-mir-1245b, hsa-mir-1302-2, hsa-mir-1228, hsa-mir-26a-1, hsa-mir-29b-1,
hsa-mir-619, hsa-mir-196a-2, hsa-mir-582, hsa-mir-203a, hsa-mir-153-2, hsa-mir-377, hsa-mir-518e, hsa-mir-548a-3, hsa-mir-548d-1, hsa-mir-26b, hsa-mir-218-1, hsa-mir-181a-2, hsa-mir-378i, hsa-mir-425, hsa-mir-488, hsa-mir-642b, hsa-mir-190a, hsa-mir-139, hsa-mir-449c, hsa-mir-135b, hsa-mir-526b, hsa-mir-660, hsa-mir-593, hsa-mir-372, hsa-mir-659,
hsa-mir-671, hsa-mir-7-1, hsa-mir-525, hsa-mir-376a-2, hsa-mir-320b-2, hsa-mir-513a-2, hsa-mir-339, hsa-mir-331, hsa-let-7f-1, hsa-mir-30e, hsa-let-7a-1, hsa-mir-1972-1, hsa-mir-199b, hsa-mir-517a, hsa-mir-3179-3, hsa-mir-142, hsa-mir-518a-2, hsa-mir-320d-1, hsa-mir-545, hsa-mir-655, hsa-mir-30d, hsa-mir-489, hsa-mir-105-2, hsa-mir-183, hsa-mir-320e,
hsa-mir-633, hsa-mir-500a, hsa-mir-409, hsa-mir-132, hsa-mir-513c, hsa-mir-501, hsa-mir-200b, hsa-mir-2861, hsa-mir-498, hsa-mir-1302-1, hsa-mir-663a, hsa-mir-181d, hsa-mir-193a, hsa-mir-941-4, hsa-mir-675, hsa-mir-376b, hsa-mir-432, hsa-mir-589, hsa-mir-7-3, hsa-mir-627, hsa-mir-29a, hsa-mir-378a, hsa-mir-450a-1, hsa-mir-3186, hsa-mir-378f,
hsa-mir-346, hsa-mir-625, hsa-mir-218-2, hsa-mir-1287, hsa-mir-1184-1, hsa-mir-510, hsa-mir-668, hsa-mir-29b-2, hsa-mir-323b, hsa-mir-652, hsa-mir-520g, hsa-mir-542, hsa-mir-126, hsa-mir-944, hsa-mir-603, hsa-mir-491, hsa-mir-3196, hsa-mir-885, hsa-mir-1179, hsa-mir-215, hsa-mir-574, hsa-mir-941-1, hsa-mir-718, hsa-mir-98, hsa-mir-302a,
hsa-mir-433, hsa-mir-550b-2, hsa-mir-337, hsa-mir-512-2, hsa-mir-365a, hsa-mir-1302-6, hsa-mir-323a, hsa-mir-3179-1, hsa-mir-147a, hsa-mir-550a-2, hsa-mir-146a, hsa-mir-548a-1, hsa-mir-636, hsa-mir-1909, hsa-mir-130a, hsa-mir-1266, hsa-mir-508, hsa-mir-125b-1, hsa-mir-598, hsa-mir-196a-1, hsa-mir-18b, hsa-mir-515-1, hsa-mir-21, hsa-mir-146b, hsa-mir-200c,
hsa-mir-532, hsa-mir-502, hsa-mir-1227, hsa-mir-483, hsa-mir-124-1, hsa-mir-570, hsa-mir-519c, hsa-mir-450b, hsa-mir-515-2, hsa-mir-1271, hsa-mir-148b, hsa-mir-185, hsa-mir-571, hsa-mir-424, hsa-mir-2355, hsa-mir-539, hsa-mir-216a, hsa-mir-551a
